# Presumed Ocular Histoplasmosis Syndrome

Organism: Homo sapiens
Source: Rat Genome Database disease ontology annotations
Evidence codes: IAGP association of genotype and phenotype

A triad of symptoms including discrete atrophic choroidal scars in the macula or midperiphery known as histo spots, peripapillary atrophy, and choroidal neovascularization.  The presumed association with histoplasmosis is mostly due to overlapping epidemiology.

Genes annotated directly (1):
- HLA-B (major histocompatibility complex, class I, B): IAGP PMID:14522093

Identifier: DOID:9001537
Synonyms: POHS
Parent terms: is a choroid disease; is a histoplasmosis; is a syndrome
